Transcription factor: Tbx21 (T-box 21) (part 4 of 4)
Species: Mus musculus
Database: UniBind robust binding sites
Method: ChIP-seq peaks with a well-placed motif match, within 1000 bases of a transcription start site; from most of the collection's experiments

Genes with a site, most supported first, continued:
Gm26774 Asns C1galt1 Mios Rpa3 Umad1 Gm45062 Glcci1 Tmem168 Samtor Smim30 1110019D14Rik Capza2 St7 ENSMUSG00000098567 ENSMUSG00000098767 ENSMUSG00000098874 Gm42852 Lsm8 ENSMUSG00000106874 Ing3 Wnt16 Fam3c Ndufa5 Asb15
Wasl Pot1a ENSMUSG00000043340 Gm42547 Zfp800 Gcc1 Snd1 Lrrc4 LOC118567373 Mir129-1 Rbm28 Prrt4 Impdh1 Gm26021 Hilpda Atp6v1f Irf5 Gm43029 Smo Ahcyl2 Smkr-ps Nrf1 Ube2h 1700095J07Rik ENSMUSG00000087846
Klhdc10 Cep41 Copg2 ENSMUSG00000085321 Klf14 Lncpint Mkln1 Mkln1os Podxl Gm43154 Chchd3 Lrguk Slc35b4 Bpgm Agbl3 Cyren Wdr91 Cnot4 Nup205 Mtpn Trim24 D630045J12Rik Zc3hav1l Zc3hav1 Ift56
Ubn2 Fmc1 Luc7l2 Klrg2 Clec2l Tbxas1 Hipk2 Gm23010 Parp12 4930599N23Rik Kdm7a Gm49041 Slc37a3 Mkrn1 Gm10244 Adck2 Ndufb2 Gm16272 Braf Mrps33 Agk Dennd11 Ssbp1 Trbv12-1 Trbv12-2
Trbv15 Trbv19 Trbv23 Trbd1 Ephb6 Casp2 Fam131b Tpk1 Cul1 ENSMUSG00000052241 Ezh2 Rny1 Zfp786 Zfp398 Zfp282 Zfp212 Zfp783 Zfp956 Zfp746 Zfp467 Zfp862-ps Repin1 Gm44965 Zfp775 Gimap8
Gimap7 Gm28053 Gm7932 Malsu1 Igf2bp3 Tra2a Ccdc126 Npy Gsdme Osbpl3 Cycs 5430402O13Rik Gm32479 Hnrnpa2b1 Cbx3 Snx10 Skap2 Gm44077 Hoxa1 Hotairm1 ENSMUSG00000098537 Hoxa4 Hoxa3 Gm28308 ENSMUSG00000102373
Evx1 Tax1bp1 Gm43966 Jazf1 Creb5 Plekha8 Mturn Gm28402 Znrf2 Nod1 Ggct Gars1 Avl9 Kbtbd2 ENSMUSG00000108080 Nt5c3 Vmn1r4 Ppm1k Herc6 Lancl2 Vopp1 Gm25726 Abcg2 Tigd2 Gprin3
Ccser1 ENSMUSG00000097924 Smarcad1 Tnip3 Ndnf Prdm5 ENSMUSG00000085689 Mad2l1 Gng12 ENSMUSG00000053442 Gadd45a E230016M11Rik Il12rb2 Gm4761 Gm42889 ENSMUSG00000104819 Rpia Eif2ak3 Krcc1 Mir8112 Rnf103 Chmp3 ENSMUSG00000107406 Reep1 Mrpl35
Immt Gm44771 Gm26628 St3gal5 Capg Retsat Elmod3 Tgoln1 Gm38114 Kcmf1 Tmsb10 Suclg1 Gcfc2 Mrpl19 Gm44202 Pole4 Dok1 Tlx2 Pcgf1 Mrpl53 ENSMUSG00000087578 Mogs Wbp1 Gm44287 Ino80b
1700003E16Rik Wdr54 Mob1a Tet3 Stambp Ankrd53 1700124L16Rik Tex261 Nagk Paip2b Dysf Exoc6b Spr Rab11fip5 Smyd5 Egr4 Alms1 Dusp11 4930553P18Rik Tgfa Timcc Pcyox1 Tia1 C87436 Gm28720
1600020E01Rik Mxd1 Snrnp27 Gmcl1 Gm44036 Anxa4 Aak1 2610306M01Rik Gfpt1 ENSMUSG00000108118 Efcc1 Gm44210 Rab43 Isy1 Cnbp ENSMUSG00000107798 Copg1 Hmces Gm26636 Rab7 Rpn1 ENSMUSG00000108010 Eefsec ENSMUSG00000107561 Sec61a1
Gm44430 Mgll ENSMUSG00000097730 Mcm2 Plxna1 Chchd6 Txnrd3 Iqsec1 Nup210 Wnt7a ENSMUSG00000108804 ENSMUSG00000097693 1810044D09Rik Tmem43 Chchd4 Xpc Lsm3 Slc6a6 ENSMUSG00000108574 Ccdc174 Gm44712 Fgd5 Nr2c2 Slc25a26 Lrig1
Kbtbd8 ENSMUSG00000085413 Suclg2 Eogt Gm44065 Tmf1 Uba3 ENSMUSG00000088699 Rybp Shq1 Trnt1 Crbn Setmar Sumf1 Bhlhe40 0610040F04Rik Arl8b Edem1 Rad18 Srgap3 Gm44081 Setd5 Gt(ROSA)26Sor Mtmr14 Ogg1
Gm15492 Tada3 Arpc4 Jagn1 Emc3 Fancd2 Brk1 Vhl Irak2 Tatdn2 Atp2b2 Atg7 Gm44331 Vgll4 Tamm41 Syn2 ENSMUSG00000097486 Gm17482 Tsen2 Mkrn2 Raf1 ENSMUSG00000107994 Rpl32 Snora7a Mbd4
Ift122 H1f8 Plxnd1 Tmcc1 Washc2 9530062K07Rik Zfand4 Gm44103 Marchf8 Gm44957 Zfp422 Rassf4 Zfp637 Zfp239 Hnrnpf ENSMUSG00000042087 Gm43863 Rasgef1a Csgalnact2 Ret Bms1 Zfp248 Ankrd26 Cacna1c Adipor2
Wnt5b Erc1 Rad52 ENSMUSG00000097831 B4galnt3 Kdm5a Pex26 Tuba8 Usp18 Gm44148 Iqsec3 M6pr Phc1 Aicda Foxj2 Gm26826 Necap1 Gm23079 Pex5 Gm29008 Grcc10 Rnu7 Atn1 Gm45234 Eno2
Tpi1 Gpr162 Lag3 Ptms ENSMUSG00000055818 Mlf2 Cops7a Pianp Ing4 Gm44597 Lpar5 Chd4 Mir7045 Nop2 Iffo1 Gapdh Mrpl51 Ncapd2 ENSMUSG00000030337 4930417O13Rik Tnfrsf1a ENSMUSG00000101191 Rad51ap1 Ferry3 Ccnd2
Cracr2a ENSMUSG00000056771 Tulp3 Gm26770 Foxm1 Rhno1 Itfg2 Fkbp4 Gm10069 ENSMUSG00000107946 Clec2d 2310001H17Rik Gm47861 Olr1 Gabarapl1 ENSMUSG00000097675 Magohb Gm44958 Ybx3 Smim10l1 4933406J09Rik Bcl2l14 Gm44448 Lrp6 Borcs5
Dusp16 Gpr19 2810454H06Rik Cdkn1b Lockd Ddx47 Gprc5a Hebp1 Fam234b Gsg1 Emp1 H4c16 Gm43969 H2aj ENSMUSG00000105415 Wbp11 BC049715 Gm44069 Arhgdib Rerg Eps8 Strap Dera Plekha5 Aebp2
Pyroxd1 Recql Golt1b Kcnj8 Gm7457 C2cd5 Etnk1 Etfrf1 Dnai7 Kras Gm15706 Gm43909 Med21 Stk38l Ppfibp1 Mrps35 Ccdc91 ENSMUSG00000072660 Caprin2 Sinhcaf Ndufa3 Cnot3 ENSMUSG00000085039 Tsen34 Mboat7
Rps9 Ttyh1 Leng8 D030047H15Rik Leng9 Rdh13 Eps8l1 Ppp1r12c Tnnt1 Gm15873 Syt5 Ppp6r1 Gm44878 Hspbp1 Kmt5c Tmem238 Rpl28 Ube2s Isoc2a Nat14 Ssc5d Zfp579 Zfp524 Fiz1 Gm44973
Zfp784 Zfp580 U2af2 Gm45133 Zfp787 Gm45841 Gm36371 Zfp444 Gm45069 Zfp667 Zfp583 ENSMUSG00000109080 Zfp582 Zfp78 Zfp28 Gm20715 Zfp773 Clcn4 Mir5620 Zik1 Zscan18 ENSMUSG00000109594 Zfp329 Zfp110 Zscan22
Rps5 Rnf225 Zfp446 Zbtb45 Trim28 Chmp2a Mzf1 Lig1 Zswim9 Nop53 ENSMUSG00000093249 Ehd2 Napa Kptn Meis3 Dhx34 C5ar2 Ccdc9 Bbc3 Sae1 Tmem160 Arhgap35 Gm44589 Ap2s1 Slc1a5
Prkd2 Dact3 9330104G04Rik Gng8 ENSMUSG00000108671 Ptgir Calm3 Pnma8c Ppp5c ENSMUSG00000108807 Psg16 Mill2 Pglyrp1 Mypop Irf2bp1 Sympk Foxa3 Six5 Qpctl Snrpd2 Eml2 Mir330 ENSMUSG00000089636 Vasp Ppm1n
Rtn2 Fosb Gm44698 Ercc2 Klc3 A930016O22Rik Trappc6a Bloc1s3 Ppp1r37 Gemin7 Zfp296 Clasrp Relb Tomm40 Lncob1 Nectin2 Bcam Gm26600 Cblc Bcl3 Pvr ENSMUSG00000090075 Zfp235 Zfp61 Zfp94
ENSMUSG00000088354 Smg9 Cadm4 Zfp428 Xrcc1 Phldb3 Gm4598 Rps19 Arhgef1 Erfl Rabac1 Zfp574 Pou2f2 Dedd2 ENSMUSG00000108523 Gsk3a Erf Cic Lipe 4732471J01Rik Dmac2 Tmem91 B9d2 Ccdc97 Gm29763
Egln2 Rab4b Snrpa Actmap Itpkc Coq8b Numbl ENSMUSG00000084974 Sptbn4 Blvrb Sertad3 Sertad1 Prx ENSMUSG00000087371 Hipk4 Akt2 Ttc9b Map3k10 Zfp607b Zfp60 Zfp59 Zfp850 Psmc4 Fbl ENSMUSG00000109015
Dyrk1b Eid2 Eid2b Dll3 Timm50 Supt5 Rps16 ENSMUSG00000077711 Plekhg2 Gmfg Mrps12 Sars2 Sirt2 Nfkbib Hnrnpl Gm44702 Lgals7 Actn4 Map4k1 Eif3k Ryr1 Fam98c ENSMUSG00000099098 Ggn Psmd8
Catsperg1 Yif1b 2200002D01Rik Spint2 Ppp1r14a Dpf1 Wdr87 Zfp790 Zfp940 Gm26554 Zfp420 Zfp82 Gm26920 Zfp566 Zfp260 Zfp382 Zfp146 Gm5113 Cox7a1 Capns1 Gm26810 Tbcb Polr2i 1700020L13Rik Wdr62
Alkbh6 E130208F15Rik ENSMUSG00000109049 Hcst Nfkbid ENSMUSG00000109467 Aplp1 Arhgap33 Hspb6 Proser3 Mir9769 Lin37 Kmt2b Mir3569 Zbtb32 Cox6b1 Rbm42 Haus5 Gm21982 Tmem147 Tmem147os Hamp Usf2 Gm17077 Fxyd3
Hpn Scn1b Gramd1a Uba2 Pdcd2l Gm12758 ENSMUSG00000086526 Garre1 ENSMUSG00000086184 Pepd Cebpg ENSMUSG00000108333 ENSMUSG00000093153 Cebpa Gm45091 Gpatch1 Rhpn2 Cep89 Faap24 Nudt19 ENSMUSG00000097509 Dpy19l3 Zfp507 E130304I02Rik Gm30684
Ccne1 1600014C10Rik ENSMUSG00000108332 Plekhf1 Pop4 Gm28453 Zfp619 Gm44573 Gm33989 AI987944 Gm17102 AW146154 Gm20449 2610021A01Rik Zfp141 Nkg7 Etfb Etfbl Zfp719 Zfp819 Ctu1 ENSMUSG00000108783 Klk8 2310002F09Rik 1700028J19Rik
2410002F23Rik Gm28496 Syt3 Josd2 Emc10 Garin5a Gm44646 Pold1 Nr1h2 Napsa Atf5 ENSMUSG00000074141 Nup62 Akt1s1 Tbc1d17 Mir707 Pnkp Med25 Fuz Ap2a1 Scaf1 Mir150 ENSMUSG00000110279 Rpl13a Gm45713
Flt3l Pih1d1 Aldh16a1 Slc17a7 Dkkl1 Slc6a21 Trpm4 Ppfia3 Mtag2 Gm45619 Snrnp70 Kcna7 Ftl1 ENSMUSG00000110350 Bax Plekha4 Ppp1r15a Bcat2 Fut2b Dbp Sphk2 Rpl18 ENSMUSG00000003271 ENSMUSG00000109602 Lmtk3
Grwd1 ENSMUSG00000110020 Grin2d Kdelr1 Tmem143 Syngr4 Emp3 Nomo1 Sergef Saal1 Gtf2h1 Hps5 Tsg101 Spty2d1 Gm32031 Tmem86a Gm45474 Ptpn5 Zdhhc13 E2f8 Gm2788 Nav2 Htatip2 Prmt3 Slc17a6
Fancf Gas2 Tubgcp5 Cyfip1 Nipa2 ENSMUSG00000087178 Herc2 Gm34121 ENSMUSG00000077356 Atp10a Ube3a Trpm1 Fan1 Mphosph10 Mcee Nsmce3 Tars3 Tm2d3 Snrpa1 Selenos Gm45081 Chsy1 Asb7 Lins1 Adamts17
Mef2a Lrrc28 Synm Gm45102 4833412C05Rik Arrdc4 Gm44686 Chaserr ENSMUSG00000069196 ENSMUSG00000087896 AU020206 Klhl25 ENSMUSG00000059146 Det1 ENSMUSG00000108791 Aen Isg20 Abhd2 ENSMUSG00000108387 Fanci Polg ENSMUSG00000108599 ENSMUSG00000108616 LOC118567517 Pex11a
Wdr93 Mesp2 Zfp710 Gm45206 Cib1 Gdpgp1 Ttll13 Ngrn Prc1 Rccd1 Unc45a Hddc3 Blm Gm15880 Crtc3 Iqgap1 Wdr73 Sec11a Ndufs6b ENSMUSG00000109323 Pde8a Ap3b2 2900076A07Rik Whamm Ramac
3110040N11Rik Gm45845 Gm45016 Btbd1 Gm10160 Hdgfl3 Bnc1 ENSMUSG00000052779 Sh3gl3 Gm45089 Mex3b Stard5 Gm16638 Il16 Tlnrd1 Abhd17c ENSMUSG00000097016 Fah Zfand6 2610206C17Rik Ctsc Fzd4 Hikeshi Gm44861 Ccdc83
Tmem126a Gm44907 Tmem126b Ankrd42 Gm37008 Pcf11 Rab30 ENSMUSG00000074024 Ddias Prcp Nars2 C230038L03Rik Gab2 Usp35 Kctd21 Alg8 Ndufc2 Ints4 Rsf1 Aamdc Aqp11 Pak1 Myo7a Capn5 ENSMUSG00000097749
Acer3 Tsku Gm44507 Emsy ENSMUSG00000109149 Wnt11 Uvrag Gm45185 Dgat2 Map6 Gdpd5 Rps3 Snord15a Arrb1 ENSMUSG00000097974 Gm15635 Slco2b1 Neu3 Rnf169 Chrdl2 Pold3 Lipt2 P4ha3 Ppme1 C2cd3
Ucp2 Arhgef17 P2ry2 ENSMUSG00000109171 Stard10 Arap1 ENSMUSG00000110239 ENSMUSG00000110195 ENSMUSG00000110301 Gm45380 Anapc15 Lamtor1 Tomt Lrrc51 Xntrpc Rnf121 Xndc1 Pgap2 Nup98 Rhog Stim1 Rrm1 Or52b4 Or52b3 Trim68
Trim6 Trim12a Gm15133 ENSMUSG00000052749 Trim30c Fhip1b Gm45885 Cavin3 Gm45667 Smpd1 Apbb1 Trim3 Arfip2 ENSMUSG00000089847 Gm45799 Dnhd1 Taf10 Tpp1 Mrpl17 Eif3f Akip1 Tmem9b 4930431P19Rik Nrip3 Dennd5a
Tmem41b Ipo7 Zfp143 ENSMUSG00000073867 Wee1 Sbf2 Ampd3 B430319F04Rik Rnf141 Irag1 Eif4g2 Usp47 Bmal1 Gm45614 Far1 Rras2 Psma1 Pde3b 4933406I18Rik Cyp2r1 ENSMUSG00000030664 1110004F10Rik ENSMUSG00000087621 Snord14a Rps13
Gm44777 Pik3c2a ENSMUSG00000108461 Nucb2 Rps15a Arl6ip1 Smg1 4930583K01Rik Gm45155 Syt17 Coq7 Gde1 Vps35l Knop1 Iqck ENSMUSG00000109404 Rexo5 Eri2 Ldaf1 ENSMUSG00000109445 Abca14 Uqcrc2 Gm45112 Pdzd9 ENSMUSG00000108935
Mosmo ENSMUSG00000097343 Eef2k Polr3e Slc68a2 Cdr2 ENSMUSG00000053081 Usp31 Scnn1g Gga2 Ndufab1 Plk1 ENSMUSG00000086942 Cacng3 Tnrc6a Lcmt1 Kdm8 Gsg1l Xpo6 Sbk1 Spns1 Eif3c Gm25579 Bola2 Slx1b
Mapk3 Ppp4c Aldoa Gm57854 Fimp1 Doc2a Ino80e Hirip3 Taok2 Tmem219 Kctd13 Mvp Pagr1a Pagr1b Kif22 AI467606 Cd2bp2 Mylpf Tbc1d10b ENSMUSG00000000486 Zfp553 Dctpp1 Sephs2 Gm44729 ENSMUSG00000108760
Itgal Zfp768 Zfp747 Zfp747l1 Zfp764l1 Zfp764 Zfp688 Zfp689 B130055M24Rik Prr14 Rnf40 Cfap119 Bcl7c Mir762 Setd1a Stx4a Zfp668 Gm21974 Vkorc1 Bckdk Kat8 Prss36 Zfp696 Rgs10 Inpp5f
Gm43580 Mcmbp Sec23ip Gm44672 Wdr11 Ate1 Nsmce4a Tacc2 Htra1 2310057M21Rik Pstk Bub3 Chst15 Gm10584 ENSMUSG00000109137 Oat Lhpp Fam53b Abraxas2 Zranb1 Fgfr2 Ctbp2 Edrf1 Uros Bccip
Dhx32 Fank1 Ptpre 5830432E09Rik Mki67 Mgmt Ebf3 9430038I01Rik Glrx3 Ppp2r2d Mapk1ip1 Bnip3 Stk32c Lrrc27 Gm45328 Pwwp2b Inpp5a Cfap46 Rpl21-ps13 Utf1 Zfp511 Tubgcp2 Caly Fuom Echs1
Mtg1 Scgb1c1 C330022C24Rik Bet1l Ric8a Gm45785 Sirt3 Psmd13 Pgghg B4galnt4 Rnh1 Rassf7 Mir210 Phrf1 Irf7 Tmem80 Deaf1 Taldo1 Slc25a22 Pidd1 Rplp2 Pnpla2 Cd151 Gm10575 Chid1
Ap2a2 Tollip Brsk2 Mob2 Dusp8 ENSMUSG00000109958 ENSMUSG00000083812 Ifitm10 Ctsd Mrpl23 Ascl2 Tspan32os Kcnq1ot1 Phlda2 Nap1l4 Cars1 ENSMUSG00000086828 Tnfrsf22 Tnfrsf23 Osbpl5 Nadsyn1 Dhcr7 Fgf15 LTO1 Bc1
Tpcn2 Insr Pex11g Zfp358 Mcoln1 Pnpla6 Camsap3 Xab2 Pet100 Stxbp2 Trappc5 Gm45231 Map2k7 Gm49320 Snapc2 Ctxn1 Timm44 Ccl25 Elavl1 Cers4 Zfp958 Gm7461 Gm6410 Shcbp1 Efnb2
ENSMUSG00000040467 Arglu1 Mir7654 Lig4 ENSMUSG00000085573 Rab20 ENSMUSG00000096957 Naxd Cars2 Ing1 Spaca7b Arhgef7 ENSMUSG00000047935 Tubgcp3 4931415C17Rik Atp11a Mcf2l Cul4a Pcid2 Lamp1 Tfdp1 Gas6 Cdc16 Champ1 Coprs
Tdrp Cln8 Arhgef10 Gm16350 Kbtbd11 Agpat5 Xkr5 Gm10060 Gm21769 6820431F20Rik 2610005L07Rik Atp7b Alg11 Nek5 Nek3 Ckap2 Vps36 Slc25a15 1810012K16Rik Smim19 Slc20a2 Vdac3 Ikbkb Kat6a Gm45555
Gm15816 Gpat4 ENSMUSG00000103925 Gins4 Adam9 Tm2d2 Tacc1 Fgfr1 Letm2 ENSMUSG00000043794 Plpp5 Ash2l Hgsnat Pomk Fnta Rnf170 Hook3 Gm45692 Thap1 Zfp703 Erlin2 Plpbp ENSMUSG00000091154 Adgra2 Brf2
Rab11fip1 Eif4ebp1 Rnf122 Tti2 Snord13 Mak16 Wrn Purg Ppp2cb Ubxn8 Gsr Gtf2e2 ENSMUSG00000049476 Gm9951 Saraf ENSMUSG00000110178 ENSMUSG00000110015 Dusp4 Tnks ENSMUSG00000054247 Ppp1r3b Gm45469 Eri1 Mfhas1 Lrp13
Cldn23 5430403N17Rik Prag1 Gm38414 Lonrf1 AI429214 Tusc3 Fgf20 Micu3 Mir7666 Zdhhc2 Vps37a Cnot7 Pcm1 Asah1 Cyp4v3 Ccdc110 Ufsp2 Cfap96 Snx25 Gm15634 Cfap97 Slc25a4 Acsl1 Casp3
Primpol Irf2 Gm16675 Stox2 Trappc11 Rwdd4a Ing2 ENSMUSG00000074357 Wwc2 Dctd Aga Neil3 ENSMUSG00000109697 Sap30 Hmgb2 ENSMUSG00000110289 Galnt7 Clcn3 ENSMUSG00000045746 Nek1 Sh3rf1 Cbr4 Palld Cpe Msmo1
Tmem192 Naf1 Nat2 Psd3 Ints10 Atp6v1b2 Slc18a1 Zfp930 ENSMUSG00000110514 Zfp868 Zfp964 Zfp869 Zfp963 Gm20422 Gmip Lpar2 Pbx4 Ndufa13 Tssk6 Yjefn3 Gm25906 Nr2c2ap Borcs8 Rfxank ENSMUSG00000079033
Slc25a42 Armc6 Sugp2 Homer3 Cope Ddx49 Crtc1 Klhl26 Rex1bd Uba52 Kxd1 Fkbp8 Ell Isyna1 Ssbp4 Gm45546 Pgpep1 Lsm4 Jund ENSMUSG00000080058 Gm3336 Rab3a Pik3r2 ENSMUSG00000100691 Mast3
Kcnn1 Ccdc124 Rpl18a Map1s Myo9b Haus8 Use1 Ocel1 Nr2f6 Babam1 Ushbp1 Ankle1 Mrpl34 Dda1 Ano8 Pgls Colgalt1 Unc13a Jak3 B3gnt3 Zfp709 Zfp882 Zfp617 Zfp961 Rab8a
Gm16091 Ap1m1 Klf2 ENSMUSG00000083922 Calr3 1700030K09Rik ENSMUSG00000097000 Med26 Tmem38a Smim7 ENSMUSG00000093276 Sin3b Large1 Hmgxb4 Tom1 Gm45822 Hmox1 Mcm5 Rasd2 Nr3c2 Prmt9 Slc10a7 Rbmxl1 Lsm6 Zfp827
Mmaa ENSMUSG00000097174 Smad1 Otud4 Anapc10 Abce1 Smarca5 Inpp4b Noazfp Rnf150 Tbc1d9 ENSMUSG00000074228 Elmod2 Clgn Scoc Ndufb7 Tecr Gm18001 Dnajb1 Gipc1 Pkn1 Ddx39a Mir1668 Adgre5 Asf1b
Gm10644 Prkaca Samd1 Misp3 Mir1199 Il27ra Rfx1 C330011M18Rik Dcaf15 Mir27a Mir24-2 Mir23a Gm26532 Mir3074-2 Zswim4 D8Ertd738e Mri1 Yju2b Trmt1 Nacc1 Gadd45gip1 Rad23a Calr ENSMUSG00000087685 Farsa
Syce2 Mast1 Rnaseh2a Prdx2 Thsd8 Junb Hook2 Get3 Trir Tnpo2 Fbxw9 A230103J11Rik Dhps Wdr83 Wdr83os Man2b1 Vps35 Orc6 4921524J17Rik 1700051O22Rik Gpt2 Dnaja2 Neto2 Mir8109 Itfg1
Phkb Siah1a ENSMUSG00000074178 N4bp1 ENSMUSG00000098534 Zfp423 Cnep1r1 Heatr3 ENSMUSG00000055968 Mir7071 Tent4b Adcy7 Brd7 Nkd1 Chd9 Gm6658 Rbl2 Aktip Rpgrip1l Fto Gm45290 Crnde Gnao1 Gm30606 Amfr
Nudt21 Ogfod1 Bbs2 Mt3 Mt1 Rpl10-ps5 Herpud1 Gm15890 Cpne2 Psme3ip1 Rspry1 Pllp Ciapin1 Coq9 Polr2c Dok4 Adgrg1 Usb1 Zfp319 Cfap20 Gm31518 Gins3 Ndrg4 Setd6 Cnot1
4930513N10Rik Slc38a7 Gm45892 Cklf Cmtm3 Cmtm4 Dync1li2 ENSMUSG00000110630 Nae1 Ca7 Rrad Gm33023 Ciao2b Cbfb Phaf1 B3gnt9 Tradd Fbxl8 Hsf4 E2f4 Tmem208 Fbxl9 Fhod1 Slc9a5 Zdhhc1
Hsd11b2 Atp6v0d1 ENSMUSG00000104168 Ripor1 Ctcf Pard6a Acd Tsnaxip1 Ranbp10 Cenpt Thap11 Pskh1 Psmb10 Slc12a4 Dpep2 Dus2 Ddx28 Nfatc3 Pla2g15 Slc7a6 Slc7a6os Prmt7 Tango6 Utp4 Chtf8
Derpc Rpl10-ps2 Vps4a Gm16208 Pdf Cog8 Nip7 Cyb5b Nfat5 Nob1 Wwp2 Psmd7 Txnl4b Dhx38 Pkd1l3 Atxn1l Ap1g1 Phlpp2 Gm17344 Cmtr2 Vac14 Cog4 Sf3b3 Fcsk St3gal2
Ddx19b Aars1 Pdpr ENSMUSG00000084808 Glg1 Rfwd3 Fa2h Wdr59 Znrf1 Bcar1 Cfdp1 Tmem170 Tmem231 Gabarapl2 Adat1 Mon1b Nudt7 4933408N05Rik Gm15655 Dynlrb2 Cdyl2 1700030J22Rik Gcsh Pkd1l2 Gan
Cmip ENSMUSG00000110459 Mphosph6 ENSMUSG00000074065 Hsbp1 Mlycd Osgin1 Dnaaf1 Hsdl1 Taf1c Meak7 Cotl1 Usp10 ENSMUSG00000092329 Zdhhc7 A130014A01Rik 6430548M08Rik A330074K22Rik Gse1 1700016A09Rik Clmb Cox4i1 Emc8 Gm27021 Irf8
Foxf1 Mthfsd Fbxo31 Map1lc3b Gm45833 Klhdc4 ENSMUSG00000077421 Slc7a5 ENSMUSG00000074052 Mir7237 Zfpm1 Zc3h18 Snai3 Rnf166 Ctu2 Trappc2l Galns Cbfa2t3 Gm45894 Ankrd11 2810013P06Rik Spg7 Rpl13 ENSMUSG00000064450 Chmp1a
Spata33 Cdk10 Spata2l Fanca Spire2 Tcf25 Tubb3 Def8 Afg3l1 Rhou Ccsap Nup133 Gm45890 Abcb10 Taf5l Galnt2 Pgbd5 Cog2 2310022B05Rik Arv1 Ttc13 Fam89a Trim67 Fsaf1 Gnpat
Exoc8 Egln1 Disc1 Sipa1l2 Map10 Ntpcr Tarbp1 Irf2bp2 Gm45805 Gm26397 Tomm20 Itgb1 Gm11168 Gm10719 Gm10715 Mir101c Alkbh8 Kbtbd3 Aasdhppt Msantd4 Casp1 Casp4 Dync2h1 Dcun1d5 Mmp27
Tmem123 Birc2 Yap1 Gm45494 Cfap300 Cep126 Mtmr2 Gm47535 Sesn3 Endod1 Gm47321 Gm47319 Fut4 Mre11a Ankrd49 ENSMUSG00000059658 Gpr83 Panx1 Med17 Bkgd Taf1d Cep295 Smco4 Slc36a4 Chordc1
Zfp558 Zfp26 Zfp426 Zfp266 Zfp846 Fbxl12os Gm48069 Fbxl12 Ubl5 Shfl Ppan Eif3g Dnmt1 S1pr2 Mrpl4 Icam1 Icam4 Icam5 Mir1900 Gm47079 Fdx2 Gm49373 Raver1 ENSMUSG00000086016 ENSMUSG00000111497
Tyk2 Cdc37 Pde4a Keap1 Atg4d Kri1 Cdkn2d Slc44a2 Gm39302 Ilf3 Qtrt1 Gm16853 Dnm2 Tmed1 Carm1 Smarca4 Ldlr ENSMUSG00000097155 Kank2 Dock6 Rab3d Swsap1 Prkcsh Odad3 Zfp653
Gm16845 Gm49318 Ecsit ENSMUSG00000111856 Zfp809 Matcap2 Dpy19l1 Gm47772 Herpud2 Gm29642 Gm48272 Eepd1 Vps26b Ncapd3 Jam3 Snx19 ENSMUSG00000111109 Zbtb44 ENSMUSG00000111673 ENSMUSG00000097701 Aplp2 Prdm10 4930517E14Rik Gm31408 Ets1
ENSMUSG00000099025 Dcps Tirap Srpra Foxred1 Rpusd4 Sir2l1 Cdon Ddx25 Pus3 Hyls1 Pate2 Chek1 Stt3a Gm26787 Ei24 Tmem218 Slc37a2 Gm48081 Robo3 Msantd2 ENSMUSG00000111504 Hspa8 Crtam Ubash3b
Gm48611 1700063D05Rik ENSMUSG00000086360 Sorl1 4930546K05Rik Sc5d Tbcel Arhgef12 Gm30373 Usp2 Rnf26 Gm26737 Gm49380 Nlrx1 Dpagt1 Hmbs Vps11 Hyou1 ENSMUSG00000111088 Slc37a4 Rps25 Trappc4 Cenatac Upk2 Gm47204
Bcl9l Arcn1 Ift46 Tmem25 Gm48702 Kmt2a ENSMUSG00000110773 Atp5mg ENSMUSG00000111082 Cd3e Gm48720 Mpzl2 Mpzl3 Gm48840 Jaml Il10ra Cep164 Pcsk7 Rnf214 Sidt2 Pafah1b2 Sik3 Zpr1 4931429L15Rik Rexo2
Usp28 Zw10 ENSMUSG00000105991 Pts Gm47077 Bco2 Il18 Sdhd Timm8b Dlat Dixdc1 Fdxacb1 Cfap68 Sik2 Mir34b Mir34c Gm6980 Fdx1 Rdx Zc3h12c Poglut3 Acat1 Cul5 Gm16124 Rab39a
Slc35f2 Dmxl2 Idh3a Skic8 Chrna5 Ube2q2 Fbxo22 Nrg4 Tmem266 Rcn2 Tspan3 Hmg20a Gm47175 Lingo1 Imp3 Snupn Ptpn9 Sin3a Man2c1 Man2c1os Commd4 Prmt2ip Gm18996 Rpp25 Cox5a
Fam219b ENSMUSG00000097445 Scamp2 Ulk3 Cplx3 Csk Clk3 Arid3b Ubl7 Sema7a Stra6 Stoml1 Cd276 Gm47271 Adpgk Hexa Celf6 Pkm Myo9a Senp8 ENSMUSG00000052143 Tle3 ENSMUSG00000074256 Rplp1 Kif23
ENSMUSG00000111232 Coro2b Pias1 ENSMUSG00000094201 Map2k5 2300009A05Rik Gm16759 Smad3 Smad6 Rpl4 Zwilch Snapc5 Gm48855 Map2k1 Tipin Rab11a Dennd4a Ints14 Dpp8 Igdcc4 ENSMUSG00000095738 ENSMUSG00000095892 Parp16 Pdcd7 Spg21
Pif1 Rbpms2 Oaz2 Zfp609 Trip4 Pclaf Csnk1g1 Ppib Ciao2a Herc1 Ca12 Aph1b Aph1c Gm17098 Rps27l Lactb Rora Ice2 Anxa2 ENSMUSG00000086399 Bnip2 Gm28731 Gtf2a2 Myo1e Ccnb2
Rnf111 Sltm Adam10 Polr2m Tcf12 Zfp280d Gm27253 Gm27255 Mns1 Rfx7 4930509E16Rik Nedd4 Pygo1 Gm44503 Dnaaf4 ENSMUSG00000096559 Ccpg1 Pierce2 Atosa Arpp19 Myo5a Gnb5 ENSMUSG00000111348 Mapk6 4933433G15Rik
Leo1 Lysmd2 Lrrc1 ENSMUSG00000099094 Gclc Elovl5 Gm34829 Cilk1 ENSMUSG00000065037 C920006O11Rik Gsta4 Ddx43 ENSMUSG00000090724 ENSMUSG00000087052 Cgas Mto1 Gm17324 Slc17a5 Cdc50a 4930429F24Rik Filip1 Senp6 Myo6 Irak1bp1 Gm37307
Sh3bgrl2 Ttk Gm29164 4930554C24Rik Tent5a Ube3d Dop1a Rwdd2a Pgm3 Me1 A330041J22Rik Cyb5r4 Cep162 Nt5e Snx14 Syncrip Snhg5 9430037G07Rik 9330159M07Rik Gm26611 Bcl2a1b Gm29094 Tmed3 4930524O08Rik Morf4l1
Tbc1d2b Plscr4 Plod2 B430319G15Rik Slc9a9 Gm37805 U2surp Gm28424 Paqr9 Trpc1 Pls1 Atr 1700065D16Rik Gk5 Tfdp2 Atp1b3 Rnf7 ENSMUSG00000101615 ENSMUSG00000100522 Rasa2 ENSMUSG00000102097 Pxylp1 Spsb4 Slc25a36 Nmnat3
Copb2 ENSMUSG00000051074 Mrps22 Pik3cb Cep70 Gm38327 Dbr1 Nck1 Pccb Msl2 Ppp2r3a Ephb1 Cep63 Anapc13 Amotl2 Ryk Rab6b Srprb Topbp1 Cdv3 Nphp3 Gm33054 Uba5 Acad11 Dnajc13
Gm37563 Aste1 Nek11 Pik3r4 Tlr9 Alas1 Gm33564 Poc1a Dusp7 Acy1 Gpr62 Parp3 Rrp9 Iqcf1 Rad54l2 Dcaf1 Rbm15b Dock3 ENSMUSG00000092963 Mapkapk3 Cish 6430571L13Rik Tmem115 Nprl2 Cyb561d2
Rassf1 Tusc2 Sema3f Rbm5 Gm23856 Inka1 4921523L03Rik Gmppb Rnf123 Apeh 4930447F24Rik Dag1 Rhoa Tcta Usp4 Ccdc71 Usp19 Qrich1 Impdh2 Ndufaf3 ENSMUSG00000103103 Dalrd3 Mir425 Wdr6 Arih2
Prkar2a Ip6k2 Nckipsd Celsr3 Gm37714 ENSMUSG00000103785 Slc26a6 Uqcrc1 Pfkfb4 Gm38004 Trex1 ENSMUSG00000025646 Ccdc51 Tma7 Plxnb1 Nme6 ENSMUSG00000070282 Cdc25a Map4 Dhx30 Smarcc1 Cspg5 Mir6236 Elp6 Scap
Ptpn23 Setd2 Nbeal2 Ccdc12 Gm42470 Als2cl Gm10030 Rtp3 Ccrl2 Rp31-ps19 Lrrfip2 Mlh1 Epm2aip1 4930545L08Rik Pdcd6ip Clasp2 Fbxl2 Bcl2a1c 4930520O04Rik Glb1 Tmppe Ccr4 Trim71 Dync1li1 Cmtm7
Gpd1l Stt3b Cmc1 Gm17399 Eomes Gm33460 Golga4 Ctdspl Gm2415 Gm16295 Plcd1 Dlec1 Acaa1b Oxsr1 Xylb Exog 4930516B21Rik Gorasp1 Ttc21a Csrnp1 ENSMUSG00000111639 Gm49427 Slc25a38 Rpsa Eif1b
D830035M03Rik Entpd3 Rpl14 Ctnnb1 Gm17157 Trak1 Ss18l2 Nktr Ccdc13 Gm47111 Higd1a ENSMUSG00000111079 Snrk Ano10 Abhd5 Tcaim Zfp445 1110059G10Rik Kif15 Tmem42 Gm9856 Gm49323 Limd1 Sacm1l Lztfl1
Cxcr6 Fyco1 Clcn5 Usp27x Gm14379 Flicr Ppp1r3f Syp Gpkow Tfe3 Otud5 Pim2 Hdac6 Suv39h1 Rbm3 Rbm3os Porcn Ftsj1 B630019K06Rik Xk Rpgr Mid1ip1 Gm14493 Bcor 1810030O07Rik
Med14 Gm14634 AA414768 5730405O15Rik Usp9x Ddx3x Fundc1 Kdm6a Gm14636 Slc9a7 Jade3 Ndufb11 Rbm10 Cdk16 Usp11 Araf Syn1 Elk1 Uxt A230072C01Rik Zfp182 Wdr44 Dock11 Lonrf3 Pgrmc1
Slc25a5 Steep1 Ube2a Nkrf Rpl39 Upf3b Zbtb33 Lamp2 Cul4b Mcts1 Thoc2 Stag2 Gm37564 Ocrl Apln Zdhhc9 Utp14a Bcorl1 Elf4 Aifm1 Rab33a Zfp280c Rbmx2 Stk26 Rap2c
Mbnl3 ENSMUSG00000086173 Phf6 Hprt1 Pabir2 Mospd1 Rtl8a Rtl8b Ints6l Mmgt1 Rbmx Fgf13 Atp11c Fmr1 ENSMUSG00000098736 Ids Eola1 Tmem185a Mtm1 Mtmr1 Cd99l2 Hmgb3 Vma21 Cetn2 Nsdhl
Zfp275 Haus7 Pnck Bcap31 Abcd1 Idh3g Ssr4 L1cam Arhgap4 Naa10 Irak1 Mir718 Mir5132 Mecp2 Flna Emd Rpl10 Tafazzin Dnase1l1 Atp6ap1 Fam50a Lage3 ENSMUSG00000015290 Slc10a3 Ikbkg
Fam3a Gab3 Mpp1 F8 Fundc2 Mtcp1 Brcc3 Cmc4 Vbp1 Rab39b Gm25421 Prkx Gk Arx Pola1 Pdk3 Zfx Eif2s3x Klhl15 Spin4 Amer1 Las1l Msn Yipf6 Stard8
Pja1 Pdzd11 Kif4 Snx12 Il2rg ENSMUSG00000092463 Gjb1 Zmym3 Taf1 Ogt Pin4 Ercc6l Phka1 Gm14848 Chic1 ENSMUSG00000098262 Jpx ENSMUSG00000099189 Rlim Nexmif Abcb7 Zdhhc15 Magee2 5530601H04Rik Fgf16
Atrx Magt1 Atp7a Pgk1 P2ry10 P2ry10b Gpr174 Itm2a Chmp1b2 Tent5d 2810403D21Rik Hmgn5 Apool Mir361 Cldn34c1 Diaph2 Cstf2 Nox1 Cenpi Timm8a1 Gla Hnrnph2 Armcx4 B230119M05Rik ENSMUSG00000102207
Armcx6 Armcx3 Zmat1 Tmsb15a Gprasp1 Armcx5 Tceal9 Morf4l2 BC065397 Slc25a53 Rnf128 Prps1 Tsc22d3 Psmd10 Atg4a Nxt2 Acsl4 Tmem164 Ammecr1 Alg13 Amot Vcf2 Tsr2 Phf8 Hsd17b10
Ribc1 Smc1a Kdm5c Kantr Rragb Sat1 Sms Rps6ka3 Bclaf3 Sh3kbp1 Map3k15 Pdha1 Phka2 Cdkl5 Reps2 Rbbp7 Txlng Syap1 Ctps2 Ap1s2 Zrsr2 Siah1b Piga Fancb Mospd2
Gemin8 Ofd1 Trappc2 Rab9 Tceanc Gm1720 Tmsb4x Msl3
